Opisthorchiasis
Homo sapiens, Enrichr library Rare Diseases GeneRIF ARCHS4 Predictions

Set type: genes associated with a disease
Resource: https://www.ncbi.nlm.nih.gov/gene/about-generif

Genes (200):
ABCC1, ACSL1, ACTN1, ADGRA2, AKT1, ANXA11, ANXA5, ANXA6, AQP9, ARAP1, ARHGAP31, ARHGEF11, ARHGEF2, ATP13A3, ATXN7L3, BCL3, C1R, C1S, CAPNS1, CD151, CD248, CD81, CEBPB, CHMP4B, CHPF2,
CIC, CKAP4, COL16A1, COL5A1, COL6A1, COL6A2, COL6A3, CTDSP1, CTDSP2, DENND5A, DNM2, DRAM1, ECE1, EFEMP2, EHBP1L1, EHD1, EHD2, ELF4, ELL, EMILIN1, EML3, ENG, FBRS, FKBP10, FLII,
FLNA, FOSL2, FURIN, GAA, GAK, GAS6, GNAI2, GNS, GRINA, GRN, H6PD, HDAC7, HDLBP, HELZ2, IGF2R, IGFBP4, IL13RA1, INF2, INPPL1, IRAK2, ISY1-RAB43, ITGB1, KDM6B, KHNYN, KLF13,
LAMB2, LAMC1, LAMP1, LASP1, LILRB2, LMNA, LOXL2, LRP1, LRP10, LTBP2, MAFK, MAN2B1, MAN2B2, MAP2K3, MAPKAPK2, METRNL, MGAT1, MGAT4B, MICAL2, MINK1, MMP14, MOGS, MRC2, MSN, MVP,
MXRA8, MYH9, MYO1C, MYO9B, MYOF, NAGLU, NDST1, NFKB2, NIBAN2, NOTCH2, NUCB1, OGFR, PACSIN2, PDCD1LG2, PDGFRB, PFKFB3, PICALM, PIP5K1C, PLAUR, PLEKHM2, PLEKHO2, PLOD1, PLXNB2, PLXND1, PNPLA6,
POFUT2, PPARD, PPP1R12C, PPP1R18, PRKACA, PTGS2, PXDC1, PXN, RAB11FIP5, RAB35, RAB5C, RAPGEF1, RCN3, REXO1, RIPK1, RNF19B, RRAS, RRBP1, RXRA, SBNO2, SCARF2, SDF4, SEC61A1, SEPTIN9, SH3BP5L,
SIRPA, SLC12A4, SLC38A10, SLC39A13, SLC39A7, SMPD1, SNX18, SNX9, SPHK1, SPSB1, STAT3, STAT6, STK40, SUN2, SUPT6H, SZRD1, TAOK2, TBC1D2B, TCIRG1, TFE3, TGFB1, TGFBR2, TGOLN2, TICAM1, TIMP2,
TLN1, TLR2, TMBIM1, TMEM127, TMEM259, TMEM63B, TNFAIP2, TNFRSF1A, TNIP1, TNS3, TOM1, TPM4, TRAM2, TRIM25, UPF1, VASN, VASP, WDR1, WDR81, WDTC1, ZC3H12A, ZC3H7B, ZDHHC5, ZSWIM8, ZYX
